histone H3 acetyltransferase activity
Arabidopsis thaliana, Gene Ontology annotations

Catalysis of the reaction: acetyl-CoA + histone H3 = CoA + acetyl-histone H3.

Identifier: GO:0010484
Synonyms: H3 histone acetylase activity; H3 histone acetyltransferase activity
Parent terms: is a histone acetyltransferase activity
Child terms with annotated genes: histone H3K9 acetyltransferase activity (2); histone H3K18 acetyltransferase activity (1)
Aspect: molecular function
Evidence codes: IBA biological aspect of ancestor; IDA direct assay; IEA electronic annotation

Genes annotated directly (1):
- HAG1 (histone acetyltransferase of the GNAT family 1): enables, IDA PMID:17877703; IBA; IEA

Further genes annotated to more specific terms (3):
SRT2, SRT1, ROS4
